Organism: Homo sapiens
Source: miEAA, miRPathDB Reactome mature

microRNAs (1):
- hsa-miR-1276

microRNA set: Glycogen breakdown (glycogenolysis)
